# Trisomy 21, Mitotic Nondisjunction

Organism: Homo sapiens
Source: DisGeNET, all sources
Class: Disease or Syndrome

Score 0.3 or more (19):
CALCA, DCR, RCAN1, GATA1, GSTM2, CXCL8, MTHFR, NTF3, S100B, SLC19A1, SOD1, PRDX2, VIP, PRDX6, MIRLET7C, MIR125B2, MIR155, MIR99A, MIR802

UMLS: C0751081
